Gene set: arrd-8
Species: Caenorhabditis elegans
Database: WormEnrichr library PPI Hubs BioGRID 2018
Set type: interaction partners of the named gene

Genes (11):
- acdh-1 (Short/branched chain specific acyl-CoA dehydrogenase, mitochondrial)
- aps-1 (AP complex subunit sigma)
- C39D10.7 (Chitin-binding type-2 domain-containing protein)
- chtb-1 (Chitin binding domain (ChtBD2) containing chtb-1)
- F08D12.4 (CW domain-containing protein)
- fbxo-11.2 (UBR-type domain-containing protein)
- mig-6 (Papilin)
- scrm-1 (Phospholipid scramblase)
- T21B6.3 (Apple domain-containing protein)
- tyr-4 (ShKT domain-containing protein)
- Y69H2.3 (Follistatin-like domain-containing protein;TIL domain-containing protein)
